GO term: catechol-containing compound metabolic process
Species: Candida dubliniensis CD36
Database: Gene Ontology annotations
Description: The chemical reactions and pathways involving a compound containing a pyrocatechol (1,2-benzenediol) nucleus or substituent.
Identifier: GO:0009712
Parent terms: is a phenol-containing compound metabolic process
Aspect: biological process
Evidence codes: IEA electronic annotation

Genes annotated directly (2):
- HQD2 (uncharacterized protein): acts upstream of or within, IEA
- CD36_21520 (uncharacterized protein): acts upstream of or within, IEA
